Organism: Homo sapiens
Source: Harmonizome dataset HMDB Metabolites of Enzymes
Set type: metabolite
Association: protein-metabolite associations by manual literature curation
Measurement: association by literature curation

Genes (77):
ABCB4, APOA5, ARFGAP1, ATP10A, ATP10B, ATP10D, ATP11A, ATP11B, ATP11C, ATP8A1, ATP8A2, ATP8B1, ATP8B2, ATP8B3, ATP8B4, ATP9A, BDH1, CEPT1, CHKA, CHPT1, CLC, LCAT, LPCAT1, LPCAT2, LPCAT3,
LRAT, LYPLA1, LYPLA2, MOGAT2, PCTP, PCYT1A, PCYT1B, PEBP1, PEBP4, PEMT, PITPNA, PITPNB, PITPNM1, PITPNM2, PITPNM3, PLA2G10, PLA2G12A, PLA2G12B, PLA2G15, PLA2G1B, PLA2G2A, PLA2G2C, PLA2G2D, PLA2G2E, PLA2G2F,
PLA2G3, PLA2G4A, PLA2G4B, PLA2G4C, PLA2G4D, PLA2G4E, PLA2G4F, PLA2G5, PLA2G6, PLB1, PLCD3, PLD1, PLD2, PLD3, PLD4, PLD6, PLSCR1, PLSCR2, PLSCR3, PLSCR4, PLSCR5, PLTP, PNPLA6, PTDSS1, SCGB1A1,
SGMS1, SGMS2

Gene list: PC(16:0/14:0)
Link: http://www.hmdb.ca/metabolites/HMDB07965
